positive regulation of cell motility
Homo sapiens, Harmonizome dataset GO Biological Process Annotations 2015

Any process that activates or increases the frequency, rate or extent of cell motility. (Gene Ontology, GO_2000147)

Link: http://amigo.geneontology.org/amigo/term/GO:2000147
Set type: biological process

Genes (319):
AAMP, ACVR1B, ADAM10, ADAM17, ADAM8, ADAM9, ADGRA2, ADORA3, ADRA2A, AGT, AIF1, AKT1, AKT2, ALOX12, AMOTL1, ANGPT1, ANGPT4, ANGPTL3, ANXA3, APC, AQP1, ARHGAP5, ARHGEF39, ARHGEF7, ATP8A1,
BAG4, BCAR1, BCAS3, BCL2, BDKRB1, BMP2, BMP4, BMPR2, C1QBP, C3AR1, CALR, CAMK1D, CAMK2D, CAPN7, CARMIL1, CBLL1, CCBE1, CCL11, CCL19, CCL2, CCL20, CCL21, CCL24, CCL26, CCL3,
CCL5, CCL7, CCN1, CCR1, CCR2, CCR7, CD74, CDH13, CEMIP, CEP43, CFAP20, CGA, CIB1, CMKLR1, COL18A1, COL1A1, CORO1A, CREB3, CRIPTO, CSF1, CSF1R, CTSH, CXCL1, CXCL10, CXCL11,
CXCL12, CXCL13, CXCL16, CXCL2, CXCL3, CXCL5, CXCL6, CXCL8, CXCL9, CXCR2, DAB2, DAB2IP, DAPK3, DDR2, DIAPH1, DMTN, DRD1, EDN1, EDN2, EDN3, EDNRA, EGFR, ELP1, ELP3, ELP5,
ELP6, EPB41L5, EPHA1, ETS1, F10, F2R, F2RL1, F3, F7, FADD, FAM110C, FER, FGF1, FGF10, FGF16, FGF18, FGF2, FGF7, FGR, FLT1, FLT4, FOXC2, FOXF1, FOXP1, FSHB,
GAS6, GATA3, GCNT2, GLIPR2, GPER1, GPLD1, GRB7, HAS2, HBEGF, HDAC6, HDAC7, HDAC9, HGF, HIF1A, HRAS, HSPA5, HSPB1, HYAL1, ICAM1, IFNG, IGF1, IGF1R, IL23A, IL4, IL6,
IL6R, ILK, INS, INSL3, INSR, IRS1, IRS2, ITGA2, ITGA2B, ITGA3, ITGA5, ITGAV, ITGB1, ITGB1BP1, ITGB3, JAK2, KDR, KIT, LAMB1, LBP, LEF1, LGALS3, LGR6, LPAR1, LRRC15,
LYN, MADCAM1, MAP2K1, MAP2K2, MAPK1, MAPK14, MCAM, MET, MIA3, MIEN1, MMP14, MMP9, MYADM, MYLK, MYO1C, MYO1F, MYOC, NCKAP1L, NOTCH1, NOX4, NRP1, NRP2, NSMF, NTF3, NTRK3,
NUMB, ONECUT1, ONECUT2, P2RY6, PAX6, PDCD10, PDCD6, PDE4D, PDGFA, PDGFB, PDGFRA, PDGFRB, PDPN, PF4, PF4V1, PFN1, PGAM4, PHPT1, PIK3CD, PIK3R1, PLA2G7, PLCG1, PLET1, PLVAP, PODXL,
PPBP, PPM1F, PRKCA, PRKCE, PRKD1, PRKD2, PROX1, PTGS2, PTK2, PTK2B, PTP4A1, PTPRC, PTPRJ, PYCARD, RAB11A, RAB25, RAB5A, RAC1, RAC2, RACK1, RAPGEF2, RARRES2, RELN, RET, RETN,
RHOD, RNASE10, ROR2, RPS6KB1, RRAS2, RREB1, S100A14, S100A7, S1PR1, SASH1, SCARB1, SELE, SELP, SEMA3A, SEMA4D, SEMA5A, SEMA6D, SERPINB3, SERPINE1, SMAD3, SMURF2, SNAI1, SNAI2, SOX9, SPAG9,
SPARC, SPHK1, SRC, SRGAP2C, SRPX2, STX4, SUN2, SYNE2, TAC1, TACR1, TCAF2, TEK, TFAP2A, TGFB1, TGFB2, TGFBR2, THBS1, THBS4, TIRAP, TLR2, TMEM102, TNF, TNFAIP6, TNFRSF14, TNFSF14,
TRIM32, TRIP6, TWIST1, UTS2, VEGFA, VEGFC, VEGFD, VIL1, VTN, WASHC1, WNT11, WNT5A, WNT5B, WNT7A, XCL1, ZNF268, ZNF580, ZNF703, ZP3
